microRNA set: GO0016570 histone modification
Species: Homo sapiens
Database: miEAA, miRWalk GO mature

microRNAs (10):
- hsa-let-7b-5p
- hsa-miR-124-3p
- hsa-miR-125b-5p
- hsa-miR-148a-3p
- hsa-miR-155-5p
- hsa-miR-16-5p
- hsa-miR-192-5p
- hsa-miR-204-5p
- hsa-miR-24-3p
- hsa-miR-92a-3p
